# PMC4048223-pone.0099372.s006.xls-T Vs N down-Unnamed 30

Organism: Homo sapiens
Source: Enrichr library Rummagene signatures
Set type: gene sets mined from supplementary tables of open-access papers
Resource: https://rummagene.com/

Labelled down (410):
ZNF180, SULT1A3, UGT2B7, GGACT, STT3A, HDDC2, SORBS3, CHD8, DHODH, TMEM260, SCAF8, PCDH9, SLC25A35, TMEM61, MAZ, DGLUCY, EPB41L4B, JUP, VPS35L, CDK8, ALKBH2, THRSP, HNRNPCL2, GNAI1, FRG2,
PPP3CB, MYOZ2, AMBP, HEATR5B, PLAU, HFM1, ATP1B1, RINL, NEK1, CLDN19, FRG2B, ESCO1, LILRB5, SRSF1, LRRC23, ZMYM4, SLC39A10, MBOAT2, ELMOD3, PSMC3IP, MAB21L2, BMPR1B, SPRR1A, BBS4, SALL1,
ATXN3, OAT, GGTLC2, PTPN12, ZNF503, EHF, UNC5C, EIF3L, CAPN7, PIK3R1, OGA, SULT1A2, DRC11, CAPN8, TSFM, IRF5, KCNK13, HDHD2, FAM178B, ZNF722, UGT2B17, NIPA2, TUBB2B, SYNPO, RPRM,
ELN, CHRNA4, UBXN2A, PTBP1, KLRG2, RFESD, ADH1B, UBE2O, PCK1, RAPSN, WRAP53, SLC18B1, BEX3, PLD5, TNFSF4, VLDLR, MUC1, SRI, RFTN2, KRT7, STOX1, USP54, SPNS3, UGT2B10, COL4A5,
PDCD4, FRG2C, ABCG8, FUT2, SULT1A1, IPCEF1, EBF2, SLCO5A1, HNRNPCL4, GSTA1, CFAP221, SEMG1, BEND5, ADGRV1, SLC12A1, LRIG2, FGFRL1, ART3, SBDS, RNASE4, GFRAL, LILRB2, PABIR1, DUSP9, ZNF382,
TFAP2B, RTL4, DPH1, CMPK1, BCAT1, SRP54, IMMT, BTAF1, CNOT2, FLRT1, NRDC, CACNA1G, NHLRC4, SHROOM1, LILRA1, KLHL20, GTF2IRD2, SCNN1G, KRTAP5-8, TAPBP, LILRA2, HNRNPD, SLC25A29, ZNF506, NDUFS2,
GSTA2, MYOC, ARL6IP6, TOB1, TPD52L1, SGCA, SEPTIN6, ARID1B, UGT2B11, TLE1, COL9A2, STT3B, SLBP, RPN2, SLC25A47, ADH1A, OR2T33, OMP, ITLN1, TBL1Y, PAX7, SEMG2, MYL1, GGT2P, RAPGEF3,
TSC22D1, RERGL, OSBPL2, MOV10L1, LILRA4, AAGAB, KRTAP5-7, INSYN1, ZNF880, GGT3P, LCE1E, UBR3, FN1, ARHGAP6, TREH, ERAS, SLC38A12, REG4, GRIA4, NBR1, GGTLC1, GALNT18, NOSTRIN, ANKRD2, FEZ2,
LCN2, LCE1B, GGTLC3, GP2, GSTA5, KCNE5, PDHA1, GRHL2, PRR35, ATG9B, NFX1, HSPB7, NEK3, SGIP1, CAMK2N1, KRTAP5-10, TSPAN3, PIP4K2C, KCNA5, CIRBP, GEM, MAL, HOXD9, TRPM3, RNF10,
GPNMB, GEMIN5, FMO4, IGDCC3, MYOM1, SULT1A4, TMEM207, CEP95, LRRC49, KIF9, CEP295, NRCAM, PTGER1, HNRNPC, ZNF735, LILRB1, OR2T8, ANGPTL1, MCM3, BLMH, RBPMS, MEAF6, UGT2B15, FXYD3, S100B,
TRDMT1, KSR2, GOT2, TSPAN8, PARD3B, RWDD2B, DDC, DCN, ZFP62, MST1, ZNF655, TBL1X, SIGLEC6, PALM, LILRA3, UGT1A6, MST1L, EFNA4, AS3MT, GTF2IRD2B, HNRNPCL1, WSB1, PPFIBP2, LCE1F, KRTAP5-4,
WAS, VWDE, SPAG7, NUDT9, SKA2, TFG, CD9, CLDN10, ACSM3, ELL3, SCTR, NFXL1, HSF4, SLC60A1, OR2T12, ZNF486, ARPP21, TIE1, HOXB9, PCGF6, ASNS, SF1, OXSM, ARCN1, FUT2BP,
GGPS1, RBMX, KRTAP5-2, FAM3B, ZC3H18, DMXL2, RBFOX1, MFGE8, ZNF679, NXF1, VPS35, MYO1B, NID2, ZBTB16, TREX1, ZNF583, GREM2, ITLN2, IZUMO4, PIP4P1, DDX50, PDE9A, PSD, GLTP, STYXL1,
LGSN, DISC1, ACOT6, ABHD14A, LYPD6B, PNMT, SUPT16H, TCP1, CGNL1, MRO, PLEKHG5, MTURN, CALM1, CHAT, VIPAS39, ADH1C, COBLL1, ESRP1, TRAFD1, EDAR, NPNT, TMEM131, GRIK2, CYP26B1, PIK3C3,
SLC44A4, CD33, DCAF7, FAM167A, GADD45G, AQP2, SETD2, GGA1, AZI2, SLC6A20, HEPACAM, NCOA1, RBM25, CDK13, KCNMB3, LCE1C, ZDHHC16, PROM2, ASCL4, DAZAP2, CADPS, OR9A4, KIF13A, ZW10, WDR47,
FGD1, UCHL1, SDK1, TYRP1, LUC7L2, RETN, UGT2B28, ERCC5, MUC15, FIP1L1, SEC14L5, LHFPL4, TMCC2, EIF4G2, SFPQ, CAPN10, CTSC, KRT32, NAALADL2, GSTP1, SSBP4, UGT2B4, CLCF1, NPAS3, SLC22A7,
NELL1, SPHK1, LILRA6, SACK1D, TESMIN, ZCCHC17, GSTA3, NTN3, SDCCAG8, GGT1

Study: PMC4048223
